Gene list: intracranial aneurysm
Species: Homo sapiens
Database: Harmonizome dataset GWASdb SNP-Disease Associations
Link: http://jjwanglab.org/gwasdb/gwasdb2/gwasdb2/go_trait/DOID:10941
Set type: disease
Association: gene-disease associations by manual GWAS curation
Measurement: genetic association by data aggregation from genome-wide association and other genetic association studies

Genes (61):
- CDKN2B-AS1 (CDKN2B and CDKN2A antisense cis and trans regulatory RNA 1)
- CNNM2 (cyclin and CBS domain divalent metal cation transport mediator 2)
- STARD13 (StAR related lipid transfer domain containing 13)
- EDNRA (endothelin receptor type A)
- BOLL (boule RNA binding protein)
- ALDH2 (aldehyde dehydrogenase 2 family member)
- BET1L (Bet1 golgi vesicular membrane trafficking protein like)
- SH3TC2 (SH3 domain and tetratricopeptide repeats 2)
- CHRM2 (cholinergic receptor muscarinic 2)
- RHBG (Rh family B glycoprotein)
- ZNF534 (zinc finger protein 534)
- AGMO (alkylglycerol monooxygenase)
- ASIC2 (acid sensing ion channel subunit 2)
- GALNT14 (polypeptide N-acetylgalactosaminyltransferase 14)
- DRC8 (dynein regulatory complex subunit 8)
- PIKFYVE (phosphoinositide kinase, FYVE-type zinc finger containing)
- DACT3 (dishevelled binding antagonist of beta catenin 3)
- TGFA (transforming growth factor alpha)
- CARINH (colitis associated IRF1 antisense regulator of intestinal homeostasis)
- CACNA1E (calcium voltage-gated channel subunit alpha1 E)
- ARHGEF11 (Rho guanine nucleotide exchange factor 11)
- BCAT1 (branched chain amino acid transaminase 1)
- HMGA2 (high mobility group AT-hook 2)
- TTC1 (tetratricopeptide repeat domain 1)
- SEMA6B (semaphorin 6B)
- NGEF (neuronal guanine nucleotide exchange factor)
- GYS2 (glycogen synthase 2)
- AGBL1 (AGBL carboxypeptidase 1)
- LARGE1 (LARGE xylosyl- and glucuronyltransferase 1)
- CDH13 (cadherin 13)
- FGF17 (fibroblast growth factor 17)
- PLXNA2 (plexin A2)
- ABLIM1 (actin binding LIM protein 1)
- OSBPL8 (oxysterol binding protein like 8)
- IL17RB (interleukin 17 receptor B)
- ITPR3 (inositol 1,4,5-trisphosphate receptor type 3)
- SIM1 (SIM bHLH transcription factor 1)
- PON2 (paraoxonase 2)
- CCDC102A (coiled-coil domain containing 102A)
- PDGFB (platelet derived growth factor subunit B)
- AKAP5 (A-kinase anchoring protein 5)
- ITPRID1 (ITPR interacting domain containing 1)
- PAFAH2 (platelet activating factor acetylhydrolase 2)
- ZBTB1 (zinc finger and BTB domain containing 1)
- TBX18 (T-box transcription factor 18)
- NINJ2 (ninjurin 2)
- SLC4A4 (solute carrier family 4 member 4)
- TSPAN18 (tetraspanin 18)
- HIVEP3 (HIVEP zinc finger 3)
- CARMIL1 (capping protein regulator and myosin 1 linker 1)
- ADAMTS17 (ADAM metallopeptidase with thrombospondin type 1 motif 17)
- ADGRB3 (adhesion G protein-coupled receptor B3)
- GPSM3 (G protein signaling modulator 3)
- CNTN5 (contactin 5)
- CACNA2D3 (calcium voltage-gated channel auxiliary subunit alpha2delta 3)
- MDS2 (myelodysplastic syndrome 2 translocation associated)
- STX2 (syntaxin 2)
- ADAMTS6 (ADAM metallopeptidase with thrombospondin type 1 motif 6)
- NRXN3 (neurexin 3)
- RBM47 (RNA binding motif protein 47)
- CNTN4 (contactin 4)
